Organism: Drosophila melanogaster
Source: Alliance of Genome Resources disease annotations

Associated genes (1):
- tn (thin): implicated, CEA (P{UAS-tn.520fs}unspecified) PMID:33296226; CEA (P{UAS-tn.D487N}unspecified) PMID:33296226; CEA (P{UAS-tn.R394H}unspecified) PMID:33296226

Disease: autosomal recessive limb-girdle muscular dystrophy type 2H
An autosomal recessive limb-girdle muscular dystrophy that has material basis in mutation in the gene encoding tripartite motif-containing protein-32 (TRIM32) on chromosome 9q.
Identifier: DOID:0110282
Synonyms: LGMD2H; LGMDR8; limb-girdle muscular dystrophy due to TRIM32 deficiency; limb-girdle muscular dystrophy type 2H; muscular dystrophy Hutterite type; sarcotubular myopathy
Parent terms: is a autosomal recessive limb-girdle muscular dystrophy
